# regulation of mitochondrial translation

Organism: Homo sapiens
Source: Harmonizome dataset GO Biological Process Annotations 2025
Set type: biological process
Association: gene-biological process associations from curated gene annotations
Measurement: association by literature curation

Any process that modulates the frequency, rate or extent of the chemical reactions and pathways resulting in the formation of proteins by the translation of mRNA in a mitochondrion. (Gene Ontology, GO_0070129)

Genes (24):
ALKBH1 C1QBP COA3 DDX3X FASTKD2 FASTKD3 LRPPRC MALSU1 METTL8 MIURF MPV17L2 MTG1 MTG2 NGRN NSUN3 RCC1L RMND1 RPUSD3 RPUSD4 SHMT2 TRMT10C TRUB2 TSFM UQCC2

Link: http://amigo.geneontology.org/amigo/term/GO:0070129
